regulation of neurotransmitter receptor transport, endosome to postsynaptic membrane (GO:0099152)
Mus musculus, miEAA, GO Annotations indirect mature

microRNAs (6):
- mmu-miR-466k
- mmu-miR-466i-5p
- mmu-miR-466l-5p
- mmu-miR-188-3p
- mmu-miR-466l-3p
- mmu-miR-466d-5p
